# Rapgef4

Organism: Mus musculus
Source: miEAA, miRTarBase mature

microRNAs (8):
- mmu-miR-129-1-3p
- mmu-miR-129-2-3p
- mmu-miR-149-5p
- mmu-miR-1896
- mmu-miR-190a-5p
- mmu-miR-3087-3p
- mmu-miR-3470b
- mmu-miR-3471
